Relations of Homo sapiens SLC2A11 in curated interaction databases, through Pathway Commons

SLC2A11 interacts with HNRNPL (BioGRID) [PMID 28611215].